# Erythroid cell, Peripheral blood

Organism: Homo sapiens
Source: CellMarker 2.0
Tissue: Peripheral blood
Condition: normal

Marker genes (5):
- GATA1 (GATA binding protein 1): experiment (PMID 34083792)
- HBA1 (hemoglobin subunit alpha 1): experiment (PMID 33296687)
- HBA2 (hemoglobin subunit alpha 2): experiment (PMID 33296687)
- HBB (hemoglobin subunit beta): experiment (PMID 33296687)
- TFRC (transferrin receptor): reported as CD71; experiment (PMID 34083792)

Cell Ontology: CL:0000232
Papers: Longitudinal Multi-omics Analyses Identify Responses of Megakaryocytes, Erythroid Cells, and Plasmablasts as Hallmarks of Severe COVID-19. Immunity 2020 (PMID 33296687) | Scalable, multimodal profiling of chromatin accessibility, gene expression and protein levels in single cells. Nature biotechnology 2021 (PMID 34083792)
